protein branching point deglutamylation (GO:0035611)
Homo sapiens, miEAA, GO Annotations indirect mature

microRNAs (58):
hsa-miR-4728-5p, hsa-miR-367-3p, hsa-miR-5690, hsa-miR-6512-3p, hsa-miR-4649-3p, hsa-miR-6827-3p, hsa-miR-6883-5p, hsa-miR-30b-3p, hsa-miR-6779-5p, hsa-miR-6808-5p, hsa-miR-4293, hsa-miR-4325, hsa-miR-92a-3p, hsa-miR-3689a-3p, hsa-miR-6849-3p, hsa-miR-6884-5p, hsa-miR-665, hsa-miR-6720-5p, hsa-miR-485-5p, hsa-miR-6780a-5p, hsa-miR-502-3p, hsa-miR-711, hsa-miR-7703, hsa-miR-7106-5p, hsa-miR-3622b-5p,
hsa-miR-500a-3p, hsa-miR-3929, hsa-miR-4722-5p, hsa-miR-6840-3p, hsa-miR-6771-3p, hsa-miR-508-5p, hsa-miR-149-3p, hsa-miR-6893-5p, hsa-miR-1287-5p, hsa-miR-32-5p, hsa-miR-363-3p, hsa-miR-6804-3p, hsa-miR-3135a, hsa-miR-501-3p, hsa-miR-6799-5p, hsa-miR-4776-5p, hsa-miR-3689c, hsa-miR-4535, hsa-miR-7160-5p, hsa-miR-3689b-3p, hsa-miR-4684-5p, hsa-miR-92b-3p, hsa-miR-25-3p, hsa-miR-4768-3p, hsa-miR-767-5p,
hsa-miR-4478, hsa-miR-4764-5p, hsa-miR-340-3p, hsa-miR-940, hsa-miR-6785-5p, hsa-miR-1273h-5p, hsa-miR-1827, hsa-miR-766-3p
